# MyD88-independent TLR4 cascade

Organism: Homo sapiens
Source: Harmonizome dataset Reactome Pathways 2024
Set type: pathway
Association: protein-pathway associations from curated pathways
Measurement: association by literature curation

Genes (109):
- TIFA (TRAF interacting protein with forkhead associated domain)
- TICAM2 (TIR domain containing adaptor molecule 2)
- MAPK3 (mitogen-activated protein kinase 3)
- MAPK9 (mitogen-activated protein kinase 9)
- MAPK10 (mitogen-activated protein kinase 10)
- RELA (RELA proto-oncogene, NF-kB subunit)
- PPP2CB (protein phosphatase 2 catalytic subunit beta)
- DUSP7 (dual specificity phosphatase 7)
- IRAK1 (interleukin 1 receptor associated kinase 1)
- UBE2D1 (ubiquitin conjugating enzyme E2 D1)
- ALPK1 (alpha kinase 1)
- TNIP2 (TNFAIP3 interacting protein 2)
- IRF3 (interferon regulatory factor 3)
- USP18 (ubiquitin specific peptidase 18)
- S100A12 (S100 calcium binding protein A12)
- MAPK14 (mitogen-activated protein kinase 14)
- CASP8 (caspase 8)
- HMGB1 (high mobility group box 1)
- NKIRAS1 (NFKB inhibitor interacting Ras like 1)
- OPTN (optineurin)
- TAB3 (TGF-beta activated kinase 1 (MAP3K7) binding protein 3)
- PTPN11 (protein tyrosine phosphatase non-receptor type 11)
- BIRC3 (baculoviral IAP repeat containing 3)
- IKBIP (IKBKB interacting protein)
- APP (amyloid beta precursor protein)
- NOD2 (nucleotide binding oligomerization domain containing 2)
- DUSP3 (dual specificity phosphatase 3)
- VRK3 (VRK serine/threonine kinase 3)
- ATF2 (activating transcription factor 2)
- IRF7 (interferon regulatory factor 7)
- TP53 (tumor protein p53)
- LRRC14 (leucine rich repeat containing 14)
- IRAK2 (interleukin 1 receptor associated kinase 2)
- MAPKAPK2 (MAPK activated protein kinase 2)
- UBA52 (ubiquitin A-52 residue ribosomal protein fusion product 1)
- UBC (ubiquitin C)
- UBE2N (ubiquitin conjugating enzyme E2 N)
- SARM1 (sterile alpha and TIR motif containing 1)
- SAA1 (serum amyloid A1)
- TAB2 (TGF-beta activated kinase 1 (MAP3K7) binding protein 2)
- JUN (Jun proto-oncogene, AP-1 transcription factor subunit)
- IKBKE (inhibitor of nuclear factor kappa B kinase subunit epsilon)
- NLRC5 (NLR family CARD domain containing 5)
- RPS6KA2 (ribosomal protein S6 kinase A2)
- ATF1 (activating transcription factor 1)
- RPS6KA1 (ribosomal protein S6 kinase A1)
- RIPK3 (receptor interacting serine/threonine kinase 3)
- PPP2R5D (protein phosphatase 2 regulatory subunit B'delta)
- MAPK7 (mitogen-activated protein kinase 7)
- NLRX1 (NLR family member X1)
- RPS27A (ribosomal protein S27a)
- MAP3K8 (mitogen-activated protein kinase kinase kinase 8)
- TRAF3 (TNF receptor associated factor 3)
- NFKBIB (NFKB inhibitor beta)
- FOS (Fos proto-oncogene, AP-1 transcription factor subunit)
- AGER (advanced glycosylation end-product specific receptor)
- NOD1 (nucleotide binding oligomerization domain containing 1)
- FBXW11 (F-box and WD repeat domain containing 11)
- DUSP4 (dual specificity phosphatase 4)
- RPS6KA3 (ribosomal protein S6 kinase A3)
- TICAM1 (TIR domain containing adaptor molecule 1)
- SKP1 (S-phase kinase associated protein 1)
- NFKBIA (NFKB inhibitor alpha)
- CREB1 (cAMP responsive element binding protein 1)
- MAP2K1 (mitogen-activated protein kinase kinase 1)
- MAPK1 (mitogen-activated protein kinase 1)
- S100B (S100 calcium binding protein B)
- RPS6KA5 (ribosomal protein S6 kinase A5)
- MAPKAPK3 (MAPK activated protein kinase 3)
- TBK1 (TANK binding kinase 1)
- TAB1 (TGF-beta activated kinase 1 (MAP3K7) binding protein 1)
- BTRC (beta-transducin repeat containing E3 ubiquitin protein ligase)
- IKBKB (inhibitor of nuclear factor kappa B kinase subunit beta)
- MEF2A (myocyte enhancer factor 2A)
- PPP2R1B (protein phosphatase 2 scaffold subunit Abeta)
- ELK1 (ETS transcription factor ELK1)
- USP14 (ubiquitin specific peptidase 14)
- RIPK1 (receptor interacting serine/threonine kinase 1)
- TRAF2 (TNF receptor associated factor 2)
- PPP2CA (protein phosphatase 2 catalytic subunit alpha)
- RIPK2 (receptor interacting serine/threonine kinase 2)
- BIRC2 (baculoviral IAP repeat containing 2)
- FADD (Fas associated via death domain)
- TLR4 (toll like receptor 4)
- CHUK (component of inhibitor of nuclear factor kappa B kinase complex)
- DUSP6 (dual specificity phosphatase 6)
- UBE2D3 (ubiquitin conjugating enzyme E2 D3)
- TANK (TRAF family member associated NFKB activator)
- UBE2V1 (ubiquitin conjugating enzyme E2 V1)
- NKIRAS2 (NFKB inhibitor interacting Ras like 2)
- NFKB1 (nuclear factor kappa B subunit 1)
- IKBKG (inhibitor of nuclear factor kappa B kinase regulatory subunit gamma)
- MAPK8 (mitogen-activated protein kinase 8)
- UBB (ubiquitin B)
- UBE2D2 (ubiquitin conjugating enzyme E2 D2)
- CUL1 (cullin 1)
- MAP3K7 (mitogen-activated protein kinase kinase kinase 7)
- NFKB2 (nuclear factor kappa B subunit 2)
- MAP2K3 (mitogen-activated protein kinase kinase 3)
- MAP2K7 (mitogen-activated protein kinase kinase 7)
- MAPK11 (mitogen-activated protein kinase 11)
- MAP2K4 (mitogen-activated protein kinase kinase 4)
- PPP2R1A (protein phosphatase 2 scaffold subunit Aalpha)
- MAP2K6 (mitogen-activated protein kinase kinase 6)
- TRAF6 (TNF receptor associated factor 6)
- MEF2C (myocyte enhancer factor 2C)
- LY96 (lymphocyte antigen 96)
- CD14 (CD14 molecule)
- N4BP1 (NEDD4 binding protein 1)

Link: https://reactome.org/PathwayBrowser/#/R-HSA-166166
